# Mitochondrial ribonuclease P complex

Organism: Homo sapiens
Source: Enrichr library Jensen COMPARTMENTS
Set type: proteins located in a subcellular compartment
Resource: http://compartments.jensenlab.org/

Genes (26):
MT-ATP8, 28S, FSIP1, 18S, PTCD1, SYNGAP1, ELAC2, TRMT10C, TOMM22, DCP2, HSPE1, TOMM70, POMP, MT-ATP6, ATP5MF-PTCD1, HSD17B6, FAM20C, HSD17B10, DICER1, TOMM20, PRORP, RPS3, GYPA, PABPC1, PTGS1,
TOMM40
